Organism: Drosophila melanogaster
Source: Gene Ontology annotations
Aspect: molecular function
Evidence codes: IBA biological aspect of ancestor; IEA electronic annotation; IMP mutant phenotype; ISS sequence or structural similarity; TAS traceable author statement

Genes annotated directly (3):
- norpA (no receptor potential A): enables, IMP PMID:7759511; TAS PMID:8570597; IEA; ISS; 1 more
- Plc21C (Phospholipase C at 21C): enables, IEA; IBA
- sl (small wing): enables, IEA; IBA

GO term: phosphatidylinositol-4,5-bisphosphate phospholipase C activity
Catalysis of the reaction: a 1,2-diacyl-sn-glycero-3-phospho-(1D-myo-inositol-4,5-bisphosphate) + H2O = 1D-myo-inositol 1,4,5-trisphosphate + a 1,2-diacyl-sn-glycerol + H+.
Identifier: GO:0004435
Synonyms: 1-phosphatidylinositol-4,5-bisphosphate phosphodiesterase activity; phosphatidylinositol-4,5-bisphosphate phospholipase C-type activity
Parent terms: is a C-type glycerophospholipase activity
